# Glc2Man9GlcNAc2 oligosaccharide glucosidase activity

Organism: Rattus norvegicus
Source: Gene Ontology annotations
Aspect: molecular function
Evidence codes: IEA electronic annotation; ISO sequence orthology

Catalysis of the reaction: Glc(2)Man(9)GlcNAc(2)-[protein] + H2O = GlcMan(9)GlcNAc(2)-[protein] + beta-D-glucopyranose.

Genes annotated directly (1):
- Ganab (glucosidase II alpha subunit): enables, IEA; ISO

Identifier: GO:0106407
Parent terms: is a alpha-glucosidase activity
